Organism: Homo sapiens
Source: Enrichr library PFOCR Pathways 2023
Set type: genes read from a pathway figure of a published paper
Resource: https://pfocr.wikipathways.org/

Genes (13):
- CAT (catalase)
- GLI1 (GLI family zinc finger 1)
- HEY1 (hes related family bHLH transcription factor with YRPW motif 1)
- JUN (Jun proto-oncogene, AP-1 transcription factor subunit)
- JUND (JunD proto-oncogene, AP-1 transcription factor subunit)
- LEF1 (lymphoid enhancer binding factor 1)
- MDM2 (MDM2 proto-oncogene)
- NOTCH1 (notch receptor 1)
- NOTCH2 (notch receptor 2)
- RUNX2 (RUNX family transcription factor 2)
- SMO (smoothened, frizzled class receptor)
- SOX2 (SRY-box transcription factor 2)
- VEGFA (vascular endothelial growth factor A)

Set: PMC7226610 F4
Study: PMC7226610
